# RP11-360L9.7

Organism: Homo sapiens
Source: miEAA, NPInter mature

microRNAs (11):
hsa-miR-340-5p, hsa-miR-410-3p, hsa-miR-217-5p, hsa-miR-142-3p, hsa-miR-5590-3p, hsa-miR-874-3p, hsa-miR-486-3p, hsa-miR-493-5p, hsa-miR-6893-3p, hsa-miR-186-3p, hsa-miR-182-3p
